# Conjugation of salicylate with glycine

Organism: Homo sapiens
Source: Harmonizome dataset Reactome Pathways 2024
Set type: pathway
Association: protein-pathway associations from curated pathways
Measurement: association by literature curation

Genes (8):
- ACSM2A (acyl-CoA synthetase medium chain family member 2A)
- ACSM2B (acyl-CoA synthetase medium chain family member 2B)
- ACSM4 (acyl-CoA synthetase medium chain family member 4)
- ACSM5 (acyl-CoA synthetase medium chain family member 5)
- GLYAT (glycine-N-acyltransferase)
- GLYATL1 (glycine-N-acyltransferase like 1)
- GLYATL2 (glycine-N-acyltransferase like 2)
- GLYATL3 (glycine-N-acyltransferase like 3)

Link: https://reactome.org/PathwayBrowser/#/R-HSA-177128
